nifedipine BOSS
Homo sapiens, Enrichr library DSigDB

Set type: genes related to a drug: targets, kinase assay hits, perturbation signatures and literature links
Resource: http://tanlab.ucdenver.edu/DSigDB/DSigDBv1.0/

Genes (148):
- OPTN (optineurin)
- MAPT (microtubule associated protein tau)
- ICAM1 (intercellular adhesion molecule 1)
- DPYS (dihydropyrimidinase)
- NR3C1 (nuclear receptor subfamily 3 group C member 1)
- ADCY8 (adenylate cyclase 8)
- HSPA4 (heat shock protein family A (Hsp70) member 4)
- SLC6A3 (solute carrier family 6 member 3)
- STIM1 (stromal interaction molecule 1)
- CYP2C8 (cytochrome P450 family 2 subfamily C member 8)
- HPCA (hippocalcin)
- CPB1 (carboxypeptidase B1)
- MDM2 (MDM2 proto-oncogene)
- BCL2L1 (BCL2 like 1)
- ASIC1 (acid sensing ion channel subunit 1)
- CACNA1S (calcium voltage-gated channel subunit alpha1 S)
- KRIT1 (KRIT1 ankyrin repeat containing)
- TNF (tumor necrosis factor)
- PLXNA3 (plexin A3)
- CFDP1 (chromatin remodeling protein CFDP1)
- CAV3 (caveolin 3)
- KDM4E (lysine demethylase 4E)
- ONECUT2 (one cut homeobox 2)
- CACNA1B (calcium voltage-gated channel subunit alpha1 B)
- ASRGL1 (asparaginase and isoaspartyl peptidase 1)
- MAPK3 (mitogen-activated protein kinase 3)
- KRT6B (keratin 6B)
- GCG (glucagon)
- CASP3 (caspase 3)
- ITS
- ROS1 (ROS proto-oncogene 1, receptor tyrosine kinase)
- ABHD5 (abhydrolase domain containing 5, lysophosphatidic acid acyltransferase)
- CFB (complement factor B)
- PAH (phenylalanine hydroxylase)
- KCNJ1 (potassium inwardly rectifying channel subfamily J member 1)
- CYGB (cytoglobin)
- CCN2 (cellular communication network factor 2)
- MINDY3 (MINDY lysine 48 deubiquitinase 3)
- ORAI1 (ORAI calcium release-activated calcium modulator 1)
- P2RY2 (purinergic receptor P2Y2)
- BBS9 (Bardet-Biedl syndrome 9)
- MAPK1 (mitogen-activated protein kinase 1)
- TDP1 (tyrosyl-DNA phosphodiesterase 1)
- PLA2G4A (phospholipase A2 group IVA)
- TYRP1 (tyrosinase related protein 1)
- GGH (gamma-glutamyl hydrolase)
- CSF2RA (colony stimulating factor 2 receptor subunit alpha)
- LDHA (lactate dehydrogenase A)
- INS (insulin)
- CDKN2A (cyclin dependent kinase inhibitor 2A)
- ATP8A2 (ATPase phospholipid transporting 8A2)
- PGP (phosphoglycolate phosphatase)
- VTRNA1-1 (vault RNA 1-1)
- ABCB7 (ATP binding cassette subfamily B member 7)
- IL6 (interleukin 6)
- ACE (angiotensin I converting enzyme)
- PRRT2 (proline rich transmembrane protein 2)
- EPHB2 (EPH receptor B2)
- RHO (rhodopsin)
- EDN1 (endothelin 1)
- GMNN (geminin DNA replication inhibitor)
- ALB (albumin)
- GAPDH (glyceraldehyde-3-phosphate dehydrogenase)
- HK1 (hexokinase 1)
- CBX8 (chromobox 8)
- MPHOSPH8 (M-phase phosphoprotein 8)
- BORA (BORA aurora kinase A activator)
- TYR (tyrosinase)
- CBX1 (chromobox 1)
- MDM4 (MDM4 regulator of p53)
- CYP2D6 (cytochrome P450 family 2 subfamily D member 6 (gene/pseudogene))
- SST (somatostatin)
- ACKR5 (atypical chemokine receptor 5)
- NFKB1 (nuclear factor kappa B subunit 1)
- PI3 (peptidase inhibitor 3)
- AURKB (aurora kinase B)
- ATP2A3 (ATPase sarcoplasmic/endoplasmic reticulum Ca2+ transporting 3)
- MMP9 (matrix metallopeptidase 9)
- TBXAS1 (thromboxane A synthase 1)
- CDT1 (chromatin licensing and DNA replication factor 1)
- HIF1A (hypoxia inducible factor 1 subunit alpha)
- PLIN1 (perilipin 1)
- NR1H4 (nuclear receptor subfamily 1 group H member 4)
- SLC7A1 (solute carrier family 7 member 1)
- POMC (proopiomelanocortin)
- SLC12A5 (solute carrier family 12 member 5)
- ATP1B1 (ATPase Na+/K+ transporting subunit beta 1)
- PPARG (peroxisome proliferator activated receptor gamma)
- RYR1 (ryanodine receptor 1)
- PNPLA3 (patatin like domain 3, 1-acylglycerol-3-phosphate O-acyltransferase)
- BAZ2B (bromodomain adjacent to zinc finger domain 2B)
- ALDH1A1 (aldehyde dehydrogenase 1 family member A1)
- AGT (angiotensinogen)
- HSD17B10 (hydroxysteroid 17-beta dehydrogenase 10)
- BCL2 (BCL2 apoptosis regulator)
- PRKN (parkin RBR E3 ubiquitin protein ligase)
- HLP (hyperkeratosis lenticularis perstans)
- AKR1B1 (aldo-keto reductase family 1 member B)
- CYP1A2 (cytochrome P450 family 1 subfamily A member 2)
- CYP2C9 (cytochrome P450 family 2 subfamily C member 9)
- DDR2 (discoidin domain receptor tyrosine kinase 2)
- IKZF1 (IKAROS family zinc finger 1)
- HSPD1 (heat shock protein family D (Hsp60) member 1)
- PHETA1 (PH domain containing endocytic trafficking adaptor 1)
- SLC25A20 (solute carrier family 25 member 20)
- ATP2B4 (ATPase plasma membrane Ca2+ transporting 4)
- CYP3A4 (cytochrome P450 family 3 subfamily A member 4)
- PPT1 (palmitoyl-protein thioesterase 1)
- ABCA1 (ATP binding cassette subfamily A member 1)
- HPGD (15-hydroxyprostaglandin dehydrogenase)
- PRDX2 (peroxiredoxin 2)
- CYCS (cytochrome c, somatic)
- DRD1 (dopamine receptor D1)
- MPI (mannose phosphate isomerase)
- NONO (non-POU domain containing octamer binding)
- DECR1 (2,4-dienoyl-CoA reductase 1)
- AR (androgen receptor)
- RGS4 (regulator of G protein signaling 4)
- ATXN2 (ataxin 2)
- WDTC1 (WD and tetratricopeptide repeats 1)
- SLC52A2 (solute carrier family 52 member 2)
- MPP2 (MAGUK p55 scaffold protein 2)
- CYP19A1 (cytochrome P450 family 19 subfamily A member 1)
- ISYNA1 (inositol-3-phosphate synthase 1)
- PLIN5 (perilipin 5)
- ZMPSTE24 (zinc metallopeptidase STE24)
- SCD (stearoyl-CoA desaturase)
- PDE5A (phosphodiesterase 5A)
- F9 (coagulation factor IX)
- MT-CO1 (mitochondrially encoded cytochrome c oxidase I)
- AHR (aryl hydrocarbon receptor)
- CYP2B6 (cytochrome P450 family 2 subfamily B member 6)
- ATAD5 (ATPase family AAA domain containing 5)
- HEBP1 (heme binding protein 1)
- RNASEH2A (ribonuclease H2 subunit A)
- FN1 (fibronectin 1)
- EHMT2 (euchromatic histone lysine methyltransferase 2)
- NR1I2 (nuclear receptor subfamily 1 group I member 2)
- DRD3 (dopamine receptor D3)
- NFE2L2 (NFE2 like bZIP transcription factor 2)
- VDR (vitamin D receptor)
- MPO (myeloperoxidase)
- ROCK1 (Rho associated coiled-coil containing protein kinase 1)
- CBL (Cbl proto-oncogene)
- POLD4 (DNA polymerase delta 4, accessory subunit)
- APBA1 (amyloid beta precursor protein binding family A member 1)
- HBB (hemoglobin subunit beta)
- CYP2C19 (cytochrome P450 family 2 subfamily C member 19)
